Organism: Homo sapiens
Source: KEA3, PhosD.All library
Content: substrates predicted by PhosD

Predicted substrates (8):
- EIF1AX (eukaryotic translation initiation factor 1A X-linked)
- EIF2S1 (eukaryotic translation initiation factor 2 subunit alpha)
- HLCS (holocarboxylase synthetase)
- LIG4 (DNA ligase 4)
- POT1 (protection of telomeres 1)
- RPA1 (replication protein A1)
- RPA2 (replication protein A2)
- RPA3 (replication protein A3)

Kinase: EIF2AK1 (eukaryotic translation initiation factor 2 alpha kinase 1)
